GO0004888 transmembrane signaling receptor activity
Homo sapiens, miEAA, miRWalk GO mature

microRNAs (92):
- hsa-let-7a-5p
- hsa-let-7b-5p
- hsa-let-7c-5p
- hsa-let-7d-5p
- hsa-let-7e-5p
- hsa-let-7f-5p
- hsa-let-7i
- hsa-let-7i-5p
- hsa-miR-1-3p
- hsa-miR-105-5p
- hsa-miR-106b-5p
- hsa-miR-10a-5p
- hsa-miR-124-3p
- hsa-miR-1256
- hsa-miR-125a-5p
- hsa-miR-125b-5p
- hsa-miR-128-3p
- hsa-miR-130b-3p
- hsa-miR-132-3p
- hsa-miR-133a-3p
- hsa-miR-133b
- hsa-miR-146a-5p
- hsa-miR-148b-3p
- hsa-miR-149-5p
- hsa-miR-151a-5p
- hsa-miR-155-5p
- hsa-miR-15b-5p
- hsa-miR-16-5p
- hsa-miR-17-3p
- hsa-miR-17-5p
- hsa-miR-192-5p
- hsa-miR-195-5p
- hsa-miR-197-3p
- hsa-miR-199a-3p
- hsa-miR-199a-5p
- hsa-miR-199b-5p
- hsa-miR-19a-3p
- hsa-miR-19b-3p
- hsa-miR-204-5p
- hsa-miR-205-5p
- hsa-miR-21-5p
- hsa-miR-214-3p
- hsa-miR-215-5p
- hsa-miR-216a-5p
- hsa-miR-218-5p
- hsa-miR-22-3p
- hsa-miR-221-3p
- hsa-miR-222-3p
- hsa-miR-24-3p
- hsa-miR-25-3p
- hsa-miR-26b-5p
- hsa-miR-27a-3p
- hsa-miR-28-5p
- hsa-miR-301b-3p
- hsa-miR-30a-3p
- hsa-miR-30a-5p
- hsa-miR-30b-5p
- hsa-miR-30c-5p
- hsa-miR-31-5p
- hsa-miR-320a-3p
- hsa-miR-320b
- hsa-miR-324-3p
- hsa-miR-326
- hsa-mir-328
- hsa-miR-328-3p
- hsa-miR-330-3p
- hsa-miR-331-3p
- hsa-miR-335-5p
- hsa-miR-33a-5p
- hsa-miR-346
- hsa-miR-34a-5p
- hsa-miR-373-3p
- hsa-miR-375-3p
- hsa-miR-455-3p
- hsa-miR-484
- hsa-mir-520c
- hsa-miR-520c-3p
- hsa-miR-542-5p
- hsa-miR-548d-3p
- hsa-miR-548q
- hsa-miR-559
- hsa-miR-608
- hsa-miR-615-3p
- hsa-miR-7-5p
- hsa-miR-708-3p
- hsa-miR-708-5p
- hsa-miR-744-5p
- hsa-miR-877-5p
- hsa-miR-9-5p
- hsa-miR-92a-3p
- hsa-miR-96-5p
- hsa-miR-98-5p
